triacylglycerol lipase activity
Xenopus tropicalis, Gene Ontology annotations

Catalysis of the reaction: a triacylglycerol + H2O = a diacylglycerol + a fatty acid + H+.

Identifier: GO:0004806
Synonyms: TAG activity; triglyceride lipase activity
Parent terms: is a lipase activity; is a carboxylic ester hydrolase activity
Child terms with annotated genes: lipoprotein lipase activity (14)
Aspect: molecular function
Evidence codes: IBA biological aspect of ancestor; IEA electronic annotation

Genes annotated directly (3):
- cel.2 (carboxyl ester lipase, gene 2): enables, IBA
- ddhd2 (DDHD domain containing 2): enables, IBA
- lipe (lipase, hormone-sensitive): enables, IBA

Genes annotated directly: enables, IEA; IBA (6):
pnpla1, daglb, pnpla3, pnpla2, pnpla4, cel

Genes annotated directly: enables, IEA (18):
- aadac (arylacetamide deacetylase)
- lipc (lipase C, hepatic type)
- lipg (lipase, endothelial)
- LOC100486017 (pancreatic triacylglycerol lipase)
- LOC100486161 (pancreatic triacylglycerol lipase)
- LOC100487482 (pancreatic triacylglycerol lipase)
- LOC100487643 (pancreatic triacylglycerol lipase)
- LOC100488279 (pancreatic triacylglycerol lipase)
- LOC100489174 (pancreatic lipase-related protein 2)
- LOC100492667 (phospholipase B1, membrane-associated)
- LOC101732808 (phospholipase B1, membrane-associated)
- LOC394967 (pancreatic lipase)
- LOC779885 (pancreatic lipase-related protein 2)
- plb1 (phospholipase B1)
- pnlip (pancreatic lipase)
- pnliprp1 (pancreatic lipase-related protein 1)
- pnliprp2 (pancreatic lipase-related protein 2)
- pnliprp3 (pancreatic lipase-related protein 3)

Further genes annotated to more specific terms (2):
- dagla (diacylglycerol lipase, alpha)
- lpl (lipoprotein lipase)
